Organism: Homo sapiens
Source: Gene Ontology annotations
Aspect: biological process
Evidence codes: IEA electronic annotation; IMP mutant phenotype; TAS traceable author statement

Genes annotated directly (5):
- CRYL1 (crystallin lambda 1): involved in, IEA
- AKR1A1 (aldo-keto reductase family 1 member A1): involved in, TAS; IEA
- XYLB (xylulokinase): involved in, TAS
- SORD (sorbitol dehydrogenase): involved in, IEA
- DCXR (dicarbonyl and L-xylulose reductase): acts upstream of or within, IMP PMID:22042873 | involved in, IEA

GO term: D-glucuronate catabolic process
The chemical reactions and pathways resulting in the breakdown of D-glucuronate, the D-enantiomer of glucuronate.
Identifier: GO:0042840
Synonyms: D-glucuronate breakdown; D-glucuronate catabolism; D-glucuronate degradation
Parent terms: is a glucuronate catabolic process
